# inositol 1,4,5 trisphosphate binding

Organism: Homo sapiens
Source: Harmonizome dataset GO Molecular Function Annotations
Set type: molecular function
Association: gene-molecular function associations from curated gene annotations
Measurement: association by literature curation

Interacting selectively and non-covalently with inositol 1,4,5 trisphosphate. (Gene Ontology, GO_0070679)

Genes (10):
- ITPR3 (inositol 1,4,5-trisphosphate receptor type 3)
- TRPC1 (transient receptor potential cation channel subfamily C member 1)
- TRPC7 (transient receptor potential cation channel subfamily C member 7)
- RPH3A (rabphilin 3A)
- TRPC5 (transient receptor potential cation channel subfamily C member 5)
- PLCL1 (phospholipase C like 1 (inactive))
- TRPC4 (transient receptor potential cation channel subfamily C member 4)
- TRPC3 (transient receptor potential cation channel subfamily C member 3)
- TRPC6 (transient receptor potential cation channel subfamily C member 6)
- CYTH2 (cytohesin 2)

Link: http://amigo.geneontology.org/amigo/term/GO:0070679
